Kinase: TYK2 (tyrosine kinase 2)
Organism: Homo sapiens
Source: KEA3, The Kinase Library library
Content: substrates predicted from peptide-array kinase motifs

Predicted substrates (71):
- WWP2 (WW domain containing E3 ubiquitin protein ligase 2)
- GTF2F2 (general transcription factor IIF subunit 2)
- PHB2 (prohibitin 2)
- FGFR1 (fibroblast growth factor receptor 1)
- ERBB3 (erb-b2 receptor tyrosine kinase 3)
- EIF1 (eukaryotic translation initiation factor 1)
- DDR2 (discoidin domain receptor tyrosine kinase 2)
- GOT1 (glutamic-oxaloacetic transaminase 1)
- DDX39B (DExD-box helicase 39B)
- NOX5 (NADPH oxidase 5)
- SRSF1 (serine and arginine rich splicing factor 1)
- TIGIT (T cell immunoreceptor with Ig and ITIM domains)
- TUBGCP5 (tubulin gamma complex component 5)
- EIF2AK2 (eukaryotic translation initiation factor 2 alpha kinase 2)
- PRKCD (protein kinase C delta)
- USP31 (ubiquitin specific peptidase 31)
- MST1R (macrophage stimulating 1 receptor)
- EPB41 (erythrocyte membrane protein band 4.1)
- IRS2 (insulin receptor substrate 2)
- LPXN (leupaxin)
- EGFR (epidermal growth factor receptor)
- RASGRP4 (RAS guanyl releasing protein 4)
- SEC14L1 (SEC14 like lipid binding 1)
- RGS19 (regulator of G protein signaling 19)
- DDR1 (discoidin domain receptor tyrosine kinase 1)
- NTRK2 (neurotrophic receptor tyrosine kinase 2)
- CPS1 (carbamoyl-phosphate synthase 1)
- EIF4A2 (eukaryotic translation initiation factor 4A2)
- CD28 (CD28 molecule)
- PJA2 (praja ring finger ubiquitin ligase 2)
- DDX39A (DExD-box helicase 39A)
- MERTK (MER proto-oncogene, tyrosine kinase)
- AXL (AXL receptor tyrosine kinase)
- ELMO1 (engulfment and cell motility 1)
- EIF4A1 (eukaryotic translation initiation factor 4A1)
- IRS1 (insulin receptor substrate 1)
- EZR (ezrin)
- ANXA2 (annexin A2)
- TTN (titin)
- CHRNA7 (cholinergic receptor nicotinic alpha 7 subunit)
- ESYT2 (extended synaptotagmin 2)
- CIRBP (cold inducible RNA binding protein)
- KIRREL1 (kirre like nephrin family adhesion molecule 1)
- NECTIN4 (nectin cell adhesion molecule 4)
- IRS4 (insulin receptor substrate 4)
- GOT2 (glutamic-oxaloacetic transaminase 2)
- ARHGAP35 (Rho GTPase activating protein 35)
- CD22 (CD22 molecule)
- LMO7 (LIM domain 7)
- CSF3R (colony stimulating factor 3 receptor)
- CLK3 (CDC like kinase 3)
- MIS18BP1 (MIS18 binding protein 1)
- PPP2R5E (protein phosphatase 2 regulatory subunit B'epsilon)
- PLPPR4 (phospholipid phosphatase related 4)
- LAX1 (lymphocyte transmembrane adaptor 1)
- TYK2 (tyrosine kinase 2)
- NTRK3 (neurotrophic receptor tyrosine kinase 3)
- CBARP (CACN subunit beta associated regulatory protein)
- CLDN6 (claudin 6)
- EIF3I (eukaryotic translation initiation factor 3 subunit I)
- THRB (thyroid hormone receptor beta)
- EIF1B (eukaryotic translation initiation factor 1B)
- EML4 (EMAP like 4)
- PM20D2 (peptidase M20 domain containing 2)
- SNAP23 (synaptosome associated protein 23)
- SCEL (sciellin)
- LSR (lipolysis stimulated lipoprotein receptor)
- FLT1 (fms related receptor tyrosine kinase 1)
- IQGAP1 (IQ motif containing GTPase activating protein 1)
- NTRK1 (neurotrophic receptor tyrosine kinase 1)
- UBAP2L (ubiquitin associated protein 2 like)
